Organism: Danio rerio
Source: FishEnrichr library Anatomy GeneRIF
Set type: genes linked to the term through PubMed papers that mention both

Genes (24):
- foxa3 (forkhead box A3)
- wnt8a (wingless-type MMTV integration site family, member 8a)
- snai1b (snail family zinc finger 1b)
- bmp2b (bone morphogenetic protein 2b)
- isl2a (ISL LIM homeobox 2a)
- sox7 (SRY-box transcription factor 7)
- snai1a (snail family zinc finger 1a)
- msgn1 (mesogenin 1)
- tbx16 (T-box transcription factor 16)
- foxd3 (forkhead box D3)
- foxa2 (forkhead box A2)
- calcr (calcitonin receptor)
- ncln (nicalin)
- her1 (hairy-related 1)
- zmiz2 (zinc finger, MIZ-type containing 2)
- sox18 (SRY-box transcription factor 18)
- wnt8-2 (protein Wnt-8a ORF2)
- dyrk1b (dual specificity tyrosine phosphorylation regulated kinase 1B)
- cyp26a1 (cytochrome P450 family 26 subfamily A member 1)
- fzd2 (frizzled class receptor 2)
- tbx6 (T-box transcription factor 6)
- fzd9b (frizzled class receptor 9b)
- nomo (nodal modulator)
- vegfc (vascular endothelial growth factor c)

Gene set: axial hypoblast
